# cortical layer V

Organism: Mus musculus
Source: Alliance of Genome Resources curated wild-type expression
Aspect: anatomical structure

Genes expressed here (335):
- Cyp46a1 (cytochrome P450, family 46, subfamily a, polypeptide 1): (TS28, immunohistochemistry) PMID:18241055
- Arf2: (TS28, immunohistochemistry) PMID:38227057
- Hs3st2: (TS28, RNA in situ) PMID:15944372
- Abca8a: (TS28, RNA in situ) PMID:21862448
- Hip1r: (TS28, RNA in situ) PMID:24712472
- Meg3: (TS28, RNA in situ) PMID:23195472; (TS28, RNA in situ) PMID:16356785; 2 more
- Elmo2: (TS28, RNA in situ) PMID:31521773
- Syp: (TS27, RNA in situ) PMID:24694561
- Fut9: (TS28, immunohistochemistry) PMID:12626397
- Adcy2: (TS28, RNA in situ) PMID:16615126
- Ppt1: (TS28, RNA in situ) PMID:10611498
- Pou3f2: (TS28, immunohistochemistry) PMID:8543156; (TS28, immunohistochemistry) PMID:25721469; 3 more
- Egln1: (TS28, RNA in situ) PMID:26972007
- Rgma: (TS28, immunohistochemistry) PMID:23457482; (TS28, RNA in situ) PMID:23457482; 1 more
- Farp2: (TS28, RNA in situ) PMID:12935915
- Rcan2: (TS28, immunohistochemistry) PMID:21862448
- Hs3st4: (TS28, RNA in situ) PMID:15944372
- Gnai1: (TS28, RNA in situ) PMID:33025585; (TS28, immunohistochemistry) PMID:33025585
- Pcdhb16: (TS28, immunohistochemistry) PMID:18279309
- Rnf7: (TS28, knock-in reporter) PMID:30269386; (TS27, knock-in reporter) PMID:30269386; 1 more
- Mir712 (microRNA 712): (TS27, RNA in situ) PMID:30578296
- Nfia: (TS27, immunohistochemistry) PMID:18335562; (TS28, immunohistochemistry) PMID:18335562
- Mapk8ip3: (TS28, immunohistochemistry) PMID:11274738; (TS28, RNA in situ) PMID:11274738
- Cplx3: (TS28, immunohistochemistry) PMID:19008461
- Bcl11b (B cell leukemia/lymphoma 11B): (TS28, RNA in situ) PMID:20723620; (TS27, RNA in situ) PMID:20723620; 33 more
- Igfbp5 (insulin-like growth factor binding protein 5): (TS28, RNA in situ) PMID:23401504
- Disc1: (TS28, immunohistochemistry) PMID:15381924
- Pogz: (TS27, immunohistochemistry) PMID:31430754; (TS28, immunohistochemistry) PMID:31430754
- Lix1 (limb and CNS expressed 1): (TS28, RNA in situ) PMID:12638132
- Ntm: (TS28, RNA in situ) PMID:34599206
- Fam3c: (TS28, immunohistochemistry) PMID:27256505
- Kcnh2: (TS28, RNA in situ) PMID:14643686
- Tenm1 (teneurin transmembrane protein 1): (TS28, RNA in situ) PMID:16919471; (TS27, RNA in situ) PMID:16919471
- Plp1 (proteolipid protein (myelin) 1): (TS28, immunohistochemistry) PMID:12966208
- Foxp1 (forkhead box P1): (TS27, RNA in situ) PMID:12687690; (TS27, immunohistochemistry) PMID:12687690; 2 more
- Hs3st1: (TS27, RNA in situ) PMID:15944372; (TS28, RNA in situ) PMID:15944372
- Hs6st3: (TS28, RNA in situ) PMID:15944372
- Slc8a1: (TS28, RNA in situ) PMID:21862448
- Ptprg: (TS28, knock-in reporter) PMID:16782895
- Bsg (basigin): (TS28, RNA in situ) PMID:9572580
- Ephb1: (TS28, RNA in situ) PMID:7609620
- Rgmb: (TS28, RNA in situ) PMID:15053976; (TS28, RNA in situ) PMID:23457482
- Ndst1: (TS28, RNA in situ) PMID:15944372
- Efnb2: (TS28, RNA in situ) PMID:37149633
- Sorl1: (TS28, RNA in situ) PMID:9510025
- Htr1d: (TS27, RNA in situ) PMID:16824687
- Pdcd10: (TS28, RNA in situ) PMID:16455310
- Slitrk5: (TS28, RNA in situ) PMID:19924824
- Igsf21: (TS28, knock-in reporter) PMID:28864826
- Dlg1 (discs large MAGUK scaffold protein 1): (TS28, RNA in situ) PMID:18618587
- Nefl (neurofilament, light polypeptide): (TS28, RNA in situ) PMID:10821753
- Arhgap8: (TS28, immunohistochemistry) PMID:41862576
- Arf1: (TS28, immunohistochemistry) PMID:38227057
- Tmem163: (TS27, RNA in situ) PMID:19008461; (TS28, RNA in situ) PMID:19008461
- Kcnip1: (TS28, RNA in situ) PMID:16112838
- Slc30a3: (TS28, RNA in situ) PMID:12401442
- Kifc2: (TS28, immunohistochemistry) PMID:9115736
- Tenm2: (TS28, RNA in situ) PMID:16919471; (TS27, RNA in situ) PMID:16919471
- Far2: (TS27, RNA in situ) PMID:25556833
- Mbnl2: (TS28, immunohistochemistry) PMID:35606145
- Arhgdig: (TS28, RNA in situ) PMID:16054116
- Cep295nl: (TS28, RNA in situ) PMID:16985004
- Pantr1: (TS28, knock-in reporter) PMID:26034286
- Bcat1 (branched chain aminotransferase 1, cytosolic): (TS28, RNA in situ) PMID:17150414; (TS27, RNA in situ) PMID:17150414
- Slc32a1 (solute carrier family 32 (GABA vesicular transporter), member 1): (TS28, immunohistochemistry) PMID:28864826
- Serpinb6a: (TS28, RNA in situ) PMID:9875564
- Tmem50b: (TS28, RNA in situ) PMID:18541381
- Efhd2: (TS28, knock-in reporter) PMID:25133820; (TS28, immunohistochemistry) PMID:25133820
- Nr2f2: (TS27, immunohistochemistry) PMID:22791192; (TS28, immunohistochemistry) PMID:22791192
- Pafah1b3: (TS28, RNA in situ) PMID:22522921
- Elmo1: (TS28, RNA in situ) PMID:31521773
- Gprin1 (G protein-regulated inducer of neurite outgrowth 1): (TS28, immunohistochemistry) PMID:18729205
- Kirrel3: (TS28, RNA in situ) PMID:15908127; (TS27, RNA in situ) PMID:15908127
- Cadps: (TS28, immunohistochemistry) PMID:16506193
- Serpine2: (TS28, immunohistochemistry) PMID:8306878; (TS27, RNA in situ) PMID:8306878; 2 more
- Hapln4: (TS28, immunohistochemistry) PMID:14550776; (TS28, RNA in situ) PMID:14550776
- Tra2b: (TS27, immunohistochemistry) PMID:23818142
- Ccne1: (TS28, RNA in situ) PMID:20863901; (TS28, immunohistochemistry) PMID:20863901
- Capn2: (TS28, immunohistochemistry) PMID:35606145
- Pmm1: (TS28, immunohistochemistry) PMID:16115222
- Dscam (DS cell adhesion molecule): (TS28, RNA in situ) PMID:12051741
- Lrrk2: (TS27, RNA in situ) PMID:20403420
- Flrt2: (TS28, RNA in situ) PMID:21673655; (TS27, RNA in situ) PMID:21673655
- Nav1: (TS28, RNA in situ) PMID:15797708
- Ank3: (TS28, immunohistochemistry) PMID:22763697
- Arf3: (TS28, immunohistochemistry) PMID:38227057
- St8sia2: (TS27, RNA in situ) PMID:9231707
- Slc1a3: (TS27, RNA in situ) PMID:8601800; (TS28, RNA in situ) PMID:8601800
- Pou3f1: (TS28, RNA in situ) PMID:15229646; (TS27, immunohistochemistry) PMID:11859196; 1 more
- Stx12: (TS28, immunohistochemistry) PMID:12172780
- Camk1g: (TS28, RNA in situ) PMID:12637513
- Lsamp: (TS28, RNA in situ) PMID:34599206
- Lrrtm4: (TS28, RNA in situ) PMID:12676565
- Cables1: (TS27, immunohistochemistry) PMID:10896159; (TS28, immunohistochemistry) PMID:10896159
- Tbr1: (TS28, immunohistochemistry) PMID:25721469; (TS27, immunohistochemistry) PMID:22305526; 4 more
- Prss12: (TS28, RNA in situ) PMID:10095086; (TS28, RNA in situ) PMID:23401504
- Gba1: (TS27, RNA in situ) PMID:11749048
- Pou3f3: (TS28, immunohistochemistry) PMID:8543156; (TS27, immunohistochemistry) PMID:22892427; 1 more
- Gnao1: (TS28, immunohistochemistry) PMID:18729205
- Htr1b: (TS27, RNA in situ) PMID:16824687
- Gpr155 (G protein-coupled receptor 155): (TS28, RNA in situ) PMID:20537985
- Nalcn: (TS28, RNA in situ) PMID:17448995
- Htr1a: (TS27, RNA in situ) PMID:16824687
- Wfs1: (TS27, RNA in situ) PMID:24694561; (TS28, RNA in situ) PMID:24694561
- Nek7: (TS28, RNA in situ) PMID:11744387
- Slc17a5: (TS28, immunohistochemistry) PMID:16023578
- Gjc2: (TS28, RNA in situ) PMID:11160382
- Unc5a: (TS28, RNA in situ) PMID:23457482
- Ephb6: (TS28, RNA in situ) PMID:37149633
- Snx3: (TS28, RNA in situ) PMID:20817026
- Il1rapl2: (TS28, RNA in situ) PMID:11587848
- Reln: (TS28, RNA in situ) PMID:9182958; (TS27, RNA in situ) PMID:18448089
- Cdh19 (cadherin 19, type 2): (TS27, RNA in situ) PMID:22102170; (TS28, RNA in situ) PMID:22102170
- Pcdh1: (TS28, RNA in situ) PMID:18729229
- Epha5: (TS27, knock-in reporter) PMID:19326470; (TS28, knock-in reporter) PMID:19326470
- Kcnk2: (TS27, RNA in situ) PMID:23236211
- Ndn: (TS27, immunohistochemistry) PMID:20220004
- Rtn4rl2: (TS28, RNA in situ) PMID:14664809
- Tnmd: (TS28, RNA in situ) PMID:11357195
- Sema4f: (TS28, RNA in situ) PMID:21945643
- Ulk4: (TS28, immunohistochemistry) PMID:24284070
- Sox10: (TS28, immunohistochemistry) PMID:24284070
- Fbxo41: (TS28, knock-in reporter) PMID:26063905
- Wnk2: (TS28, RNA in situ) PMID:21733846
- Wdr45: (TS28, immunohistochemistry) PMID:34799629
- Srgap3: (TS28, RNA in situ) PMID:19137586; (TS27, RNA in situ) PMID:19137586
- Htr1f: (TS27, RNA in situ) PMID:16824687
- Akirin1: (TS27, RNA in situ) PMID:25556833
- Cdkl5: (TS28, RNA in situ) PMID:15917271
- Efhc1: (TS28, immunohistochemistry) PMID:20015616
- Chl1: (TS28, RNA in situ) PMID:10103075
- Arx: (TS28, immunohistochemistry) PMID:14992814
- Tenm4: (TS27, RNA in situ) PMID:16919471; (TS28, RNA in situ) PMID:16919471
- Mirlet7d: (TS27, RNA in situ) PMID:31653921
- Sox4: (TS27, RNA in situ) PMID:10925158
- Adcy8: (TS28, RNA in situ) PMID:16615126; (TS28, RNA in situ) PMID:15844169
- Pantr2: (TS28, knock-in reporter) PMID:26034286
- Shank3 (SH3 and multiple ankyrin repeat domains 3): (TS28, knock-in reporter) PMID:25852484
- Nefh: (TS28, immunohistochemistry) PMID:14550776
- Xpo1: (TS28, immunohistochemistry) PMID:32008040
- Bcl11a: (TS28, immunohistochemistry) PMID:25972180; (TS27, immunohistochemistry) PMID:25972180; 1 more
- Lpar4: (TS28, immunohistochemistry) PMID:41411209
- Pip5k1c: (TS28, RNA in situ) PMID:15018809
- Adam11: (TS28, RNA in situ) PMID:12088751
- Pls3: (TS28, RNA in situ) PMID:21862448
- Psd3: (TS28, RNA in situ) PMID:16707115
- Kcnip2: (TS28, RNA in situ) PMID:16112838
- Neto1: (TS28, RNA in situ) PMID:15464227
- Ctnnd2: (TS28, RNA in situ) PMID:10753311
- Rbfox2: (TS27, immunohistochemistry) PMID:39532536
- Adcy6: (TS28, RNA in situ) PMID:16615126
- Lypd1: (TS28, RNA in situ) PMID:16236524
- Cadps2: (TS28, immunohistochemistry) PMID:16506193
- Galnt17 (polypeptide N-acetylgalactosaminyltransferase 17): (TS28, RNA in situ) PMID:7808217
- Slc6a4: (TS28, immunohistochemistry) PMID:19625505
- Rbfox3: (TS28, immunohistochemistry) PMID:18335562; (TS28, immunohistochemistry) PMID:15238450; 4 more
- Rtn4rl1: (TS28, RNA in situ) PMID:14664809
- Cntn6: (TS28, RNA in situ) PMID:28018171; (TS28, RNA in situ) PMID:10717476; 2 more
- Adcy1: (TS28, RNA in situ) PMID:15844169; (TS28, RNA in situ) PMID:16615126
- Tle3: (TS27, RNA in situ) PMID:11859196
- Chst8: (TS27, RNA in situ) PMID:25556833
- Tnk2: (TS28, immunohistochemistry) PMID:16052498; (TS28, RNA in situ) PMID:16750431; 2 more
- Iglon5: (TS28, RNA in situ) PMID:34599206
- Auts2: (TS27, RNA in situ) PMID:19948250
- Atxn3 (ataxin 3): (TS28, immunohistochemistry) PMID:15233999
- Nxf7: (TS28, RNA in situ) PMID:23675524; (TS28, immunohistochemistry) PMID:23675524
- Myt1l (myelin transcription factor 1-like): (TS28, RNA in situ) PMID:9130664
- Sst: (TS28, immunohistochemistry) PMID:22791192; (TS28, immunohistochemistry) PMID:34838304
- Cyp7b1: (TS27, RNA in situ) PMID:25556833
- Prnp: (TS27, RNA in situ) PMID:20394048; (TS28, RNA in situ) PMID:20394048
- Sobp: (TS27, RNA in situ) PMID:21035105; (TS28, RNA in situ) PMID:21035105
- Ptprd: (TS28, immunohistochemistry) PMID:27026654
- Gorasp1: (TS27, immunohistochemistry) PMID:21111240
- Snx12: (TS28, immunohistochemistry) PMID:22109349
- Anxa7: (TS28, immunohistochemistry) PMID:15819996
- Reep1: (TS28, RNA in situ) PMID:24051375
- Fmn2: (TS27, RNA in situ) PMID:10781961
- Gadd45a (growth arrest and DNA-damage-inducible 45 alpha): (TS28, RNA in situ) PMID:25450958
- Kcnh7: (TS28, RNA in situ) PMID:14643686
- Adgrl1: (TS28, immunohistochemistry) PMID:28018171; (TS28, RNA in situ) PMID:28018171
- Unc5d: (TS27, RNA in situ) PMID:21673655
- Wac: (TS28, immunohistochemistry) PMID:37402055
- Negr1: (TS28, RNA in situ) PMID:34599206
- Rbfox1: (TS27, immunohistochemistry) PMID:39532536
- Plppr1 (phospholipid phosphatase related 1): (TS27, RNA in situ) PMID:16144631; (TS28, RNA in situ) PMID:16144631
- Mgst3: (TS27, RNA in situ) PMID:25556833
- Tubb3: (TS28, immunohistochemistry) PMID:11274738
- Gabra5: (TS28, RNA in situ) PMID:21862448
- Rtl1: (TS27, immunohistochemistry) PMID:33484574
- App: (TS28, RNA in situ) PMID:11032903
- Cdk5: (TS28, immunohistochemistry) PMID:20863901
- Mir218-1: (TS27, RNA in situ) PMID:36708662
- Krit1: (TS28, RNA in situ) PMID:16455310
- Msi2: (TS28, immunohistochemistry) PMID:11588182
- Adcy9: (TS28, RNA in situ) PMID:16615126
- Pip4k2c: (TS28, RNA in situ) PMID:15018809
- Cdh9: (TS28, RNA in situ) PMID:22102170; (TS27, RNA in situ) PMID:22102170
- Neto2: (TS28, RNA in situ) PMID:15464227
- Kcnip3: (TS28, RNA in situ) PMID:16112838; (TS28, RNA in situ) PMID:11161465
- Bhlhe22: (TS27, immunohistochemistry) PMID:23818142; (TS28, immunohistochemistry) PMID:29379878; 1 more
- Prickle1: (TS28, knock-in reporter) PMID:23420014
- Elmo3: (TS28, RNA in situ) PMID:31521773
- Kcnip4: (TS28, RNA in situ) PMID:16112838
- Inka2 (inka box actin regulator 2): (TS28, RNA in situ) PMID:26292052; (TS28, RNA in situ) PMID:36301793; 1 more
- Sorcs1: (TS27, RNA in situ) PMID:11201086
- Pmm2: (TS28, immunohistochemistry) PMID:16115222
- Zdhhc2: (TS28, RNA in situ) PMID:21862448
- Nwd1: (TS28, immunohistochemistry) PMID:30004576
- Akt1: (TS28, immunohistochemistry) PMID:23897647
- Megf8: (TS27, RNA in situ) PMID:24052814
- Gadd45g: (TS28, RNA in situ) PMID:25450958
- Opcml (opioid binding protein/cell adhesion molecule-like): (TS28, RNA in situ) PMID:34599206
- Ppp2r5b: (TS28, RNA in situ) PMID:15095873
- Adcy5: (TS28, RNA in situ) PMID:16615126
- Pak2: (TS28, immunohistochemistry) PMID:19819308
- Pip4k2b: (TS28, RNA in situ) PMID:15018809
- Fstl1: (TS28, RNA in situ) PMID:19595790
- Arhgdia: (TS28, RNA in situ) PMID:16054116
- Tafa1 (TAFA chemokine like family member 1): (TS28, knock-in reporter) PMID:32123192
- Fezf2: (TS27, RNA in situ) PMID:24618363; (TS27, RNA in situ) PMID:23195472
- Stau2: (TS28, immunohistochemistry) PMID:34345913
- Map2: (TS28, immunohistochemistry) PMID:38227057
- Pip5k1b: (TS28, RNA in situ) PMID:15018809
- Cav1: (TS27, immunohistochemistry) PMID:29379878; (TS28, immunohistochemistry) PMID:29379878; 2 more
- Nfib: (TS28, immunohistochemistry) PMID:18335562
- Extl3: (TS28, RNA in situ) PMID:15246697
- Ctnnb1: (TS28, immunohistochemistry) PMID:22763697
- Cdh11: (TS28, RNA in situ) PMID:23401504; (TS28, RNA in situ) PMID:22102170; 1 more
- Etv1: (TS28, immunohistochemistry) PMID:19008461; (TS28, RNA in situ) PMID:15238450; 5 more
- Utrn: (TS28, RNA in situ) PMID:7731967
- Crbn: (TS28, immunohistochemistry) PMID:20131966
- Unc5c: (TS28, RNA in situ) PMID:21862448; (TS28, RNA in situ) PMID:23457482
- Tenm3: (TS27, RNA in situ) PMID:16919471; (TS28, RNA in situ) PMID:16919471
- Rad51: (TS27, immunohistochemistry) PMID:22305526
- Dlx2: (TS27, immunohistochemistry) PMID:20220004
- Dtnbp1: (TS27, RNA in situ) PMID:25556833
- Adam10: (TS28, RNA in situ) PMID:11032903
- Dkk3 (dickkopf WNT signaling pathway inhibitor 3): (TS27, RNA in situ) PMID:15527894
- Arc: (TS28, RNA in situ) PMID:25450958
- Fyn: (TS27, immunohistochemistry) PMID:41173393
- Podxl: (TS28, RNA in situ) PMID:15661640
- Rtn4r: (TS28, RNA in situ) PMID:14664809
- Camk2d: (TS28, RNA in situ) PMID:23401504
- Rorb: (TS28, knock-in reporter) PMID:25071457; (TS28, RNA in situ) PMID:12966220; 3 more
- Cdh22: (TS27, RNA in situ) PMID:22102170; (TS27, RNA in situ) PMID:20723620; 2 more
- Cck: (TS27, immunohistochemistry) PMID:10920050
- Tuba8: (TS27, RNA in situ) PMID:20466094; (TS28, RNA in situ) PMID:19896110
- Adcy3: (TS28, RNA in situ) PMID:16615126
- Manf: (TS28, RNA in situ) PMID:18718866; (TS28, immunohistochemistry) PMID:18718866
- Trmt1l (tRNA methyltransferase 1 like): (TS28, knock-in reporter) PMID:17198746
- Cilk1 (ciliogenesis associated kinase 1): (TS28, immunohistochemistry) PMID:29539279
- Trappc9: (TS28, RNA in situ) PMID:20004763; (TS28, immunohistochemistry) PMID:20004763
- Moxd1: (TS28, RNA in situ) PMID:19008461
- Neo1: (TS28, RNA in situ) PMID:23457482
- Pvalb: (TS28, immunohistochemistry) PMID:29184203; (TS28, immunohistochemistry) PMID:34838304; 4 more
- Srgap2: (TS28, RNA in situ) PMID:19137586; (TS27, RNA in situ) PMID:19137586
- Ostf1: (TS28, knock-in reporter) PMID:28936620
- Apc2 (APC regulator of WNT signaling pathway 2): (TS28, RNA in situ) PMID:15018807
- Grik2: (TS27, RNA in situ) PMID:25556833
- Kcnk9: (TS27, RNA in situ) PMID:23236211
- Pak3: (TS28, immunohistochemistry) PMID:19819308
- Nr3c2: (TS28, immunohistochemistry) PMID:11338179
- Cdh18: (TS27, RNA in situ) PMID:22102170; (TS28, RNA in situ) PMID:21862448; 1 more
- Sox6: (TS27, immunohistochemistry) PMID:22791192
- Mecp2: (TS28, RNA in situ) PMID:15917271; (TS28, immunohistochemistry) PMID:18701457
- Cdh12: (TS27, RNA in situ) PMID:20723620; (TS27, RNA in situ) PMID:22102170; 2 more
- Cdh8: (TS27, RNA in situ) PMID:22102170; (TS27, RNA in situ) PMID:12966220; 1 more
- Lrrtm1: (TS28, RNA in situ) PMID:12676565
- Ccm2: (TS28, RNA in situ) PMID:16455310
- L1cam: (TS28, RNA in situ) PMID:10103075
- Ogdh: (TS28, RNA in situ) PMID:16901643
- Rcan1: (TS28, RNA in situ) PMID:11231093
- Cdh6: (TS27, RNA in situ) PMID:22102170; (TS28, RNA in situ) PMID:22102170
- Macrod2: (TS28, immunohistochemistry) PMID:30227424; (TS27, immunohistochemistry) PMID:30227424
- Gad1: (TS28, knock-in reporter) PMID:21862448; (TS28, knock-in reporter) PMID:19037081
- Epha4: (TS28, RNA in situ) PMID:7609620; (TS27, immunohistochemistry) PMID:14516691; 1 more
- Lingo1: (TS28, immunohistochemistry) PMID:18186492
- Atl1: (TS28, RNA in situ) PMID:23999326; (TS27, RNA in situ) PMID:23999326
- Atxn7: (TS28, immunohistochemistry) PMID:12039035
- Cdh10: (TS28, RNA in situ) PMID:21862448; (TS28, RNA in situ) PMID:22102170; 1 more
- Foxp2: (TS28, immunohistochemistry) PMID:12687690; (TS27, immunohistochemistry) PMID:12687690
- Slc1a2: (TS28, RNA in situ) PMID:8601800; (TS27, RNA in situ) PMID:8601800
- Enah: (TS28, knock-in reporter) PMID:10069337
- Lmo4: (TS28, RNA in situ) PMID:10512198
- Grn: (TS28, immunohistochemistry) PMID:20737593; (TS28, knock-in reporter) PMID:20737593
- Pikfyve (phosphoinositide kinase, FYVE type zinc finger containing): (TS28, RNA in situ) PMID:15018809
- Phf6: (TS28, immunohistochemistry) PMID:17698420
- Cnr1: (TS28, RNA in situ) PMID:18973587
- Scrt1: (TS28, RNA in situ) PMID:16773660
- Calb1: (TS28, immunohistochemistry) PMID:19037081; (TS28, immunohistochemistry) PMID:28924206; 1 more
- Slitrk3: (TS28, RNA in situ) PMID:19924824
- Kit: (TS28, RNA in situ) PMID:1811937
- Cux1: (TS27, immunohistochemistry) PMID:28076783; (TS27, immunohistochemistry) PMID:30077770; 1 more
- Sox5: (TS28, immunohistochemistry) PMID:33462115
- Ptn: (TS27, RNA in situ) PMID:34163074
- Dab1: (TS28, immunohistochemistry) PMID:12586425
- Uqcrq: (TS28, RNA in situ) PMID:16901643
- Robo1: (TS27, RNA in situ) PMID:22661412; (TS28, RNA in situ) PMID:22661412; 1 more
- Dner: (TS28, immunohistochemistry) PMID:11950833
- Cdh20: (TS28, RNA in situ) PMID:22102170; (TS27, RNA in situ) PMID:22102170
- Gphn: (TS28, immunohistochemistry) PMID:28864826
- Src: (TS27, immunohistochemistry) PMID:41173393
- Sox11: (TS27, immunohistochemistry) PMID:27225767
- Srgap1: (TS28, RNA in situ) PMID:19137586; (TS27, RNA in situ) PMID:19137586
- Cux2: (TS28, RNA in situ) PMID:15238450
- Prkn: (TS28, immunohistochemistry) PMID:11675120
- Cul5: (TS28, knock-in reporter) PMID:30269386; (TS27, knock-in reporter) PMID:30269386; 1 more
- Lrrtm3: (TS28, RNA in situ) PMID:12676565
- Csk: (TS27, immunohistochemistry) PMID:41173393
- Cdh24: (TS27, RNA in situ) PMID:22102170; (TS28, RNA in situ) PMID:22102170
- Pcdha4 (protocadherin alpha 4): (TS28, immunohistochemistry) PMID:9655502
- Ptprz1: (TS28, knock-in reporter) PMID:9655611
- Npas2: (TS28, RNA in situ) PMID:9012850
- Ccnd1: (TS28, immunohistochemistry) PMID:16627858
- Pak1: (TS28, immunohistochemistry) PMID:19819308
- Bace1: (TS28, RNA in situ) PMID:11032903
- Ttc3: (TS28, RNA in situ) PMID:10473140
- Id2: (TS27, RNA in situ) PMID:7619531; (TS28, RNA in situ) PMID:7619531; 1 more
- Gpr85: (TS28, RNA in situ) PMID:15018813
- Pip4k2a: (TS28, RNA in situ) PMID:15018809
- Cdh7: (TS28, RNA in situ) PMID:22102170; (TS27, RNA in situ) PMID:22102170
- Gadd45b: (TS28, RNA in situ) PMID:25450958
- Svet1: (TS27, RNA in situ) PMID:21673655
- Cntn5 (contactin 5): (TS28, RNA in situ) PMID:28346043; (TS28, immunohistochemistry) PMID:28346043
- Plxna2: (TS28, RNA in situ) PMID:11241833
- Fgf11: (TS28, RNA in situ) PMID:10644718
- Tspyl2: (TS28, immunohistochemistry) PMID:16374801
- Lpl: (TS27, RNA in situ) PMID:34163074
- Emx1: (TS28, RNA in situ) PMID:8743751; (TS27, immunohistochemistry) PMID:8843394; 1 more
- Otx1: (TS28, RNA in situ) PMID:10821753; (TS28, RNA in situ) PMID:8743751; 2 more
- Zbtb18: (TS28, RNA in situ) PMID:17447250
- Dab2ip: (TS28, knock-in reporter) PMID:25721469; (TS27, knock-in reporter) PMID:25721469
- Satb2: (TS27, immunohistochemistry) PMID:38697111; (TS27, immunohistochemistry) PMID:22212101; 4 more
- Mir218-2: (TS27, RNA in situ) PMID:36708662
- Cntnap5b: (TS28, RNA in situ) PMID:18949514

Identifier: EMAPA:35259
Parent terms: part of neocortex layer
